Platinum-Resistant Ovarian Carcinoma
Homo sapiens, Harmonizome dataset DisGeNET Gene-Disease Associations

Link: https://www.disgenet.org/browser/0/1/0/C4688007
Set type: disease
Association: gene-disease associations curated from genetic association studies
Measurement: genetic association by data aggregation from genome-wide association and other genetic association studies

Genes (40):
- AKT1 (AKT serine/threonine kinase 1)
- CBS (cystathionine beta-synthase)
- CHGB (chromogranin B)
- CREBBP (CREB binding lysine acetyltransferase)
- CSF2 (colony stimulating factor 2)
- EGLN1 (egl-9 family hypoxia inducible factor 1)
- EIF4E (eukaryotic translation initiation factor 4E)
- EPHB2 (EPH receptor B2)
- ERBB3 (erb-b2 receptor tyrosine kinase 3)
- ERCC1 (ERCC excision repair 1, endonuclease non-catalytic subunit)
- ERCC4 (ERCC excision repair 4, endonuclease catalytic subunit)
- ESR1 (estrogen receptor 1)
- FASN (fatty acid synthase)
- FBXW7 (F-box and WD repeat domain containing 7)
- FOLR1 (folate receptor alpha)
- FOXM1 (forkhead box M1)
- FOXO1 (forkhead box O1)
- GDF15 (growth differentiation factor 15)
- GTF2B (general transcription factor IIB)
- HIF1A (hypoxia inducible factor 1 subunit alpha)
- HSP90AA1 (heat shock protein 90 alpha family class A member 1)
- IL11 (interleukin 11)
- JAG1 (jagged canonical Notch ligand 1)
- JAK2 (Janus kinase 2)
- MAPK1 (mitogen-activated protein kinase 1)
- MCL1 (MCL1 apoptosis regulator, BCL2 family member)
- MUC16 (mucin 16, cell surface associated)
- MYC (MYC proto-oncogene, bHLH transcription factor)
- OPN1LW (opsin 1, long wave sensitive)
- PAG1 (phosphoprotein membrane anchor with glycosphingolipid microdomains 1)
- PCBP4 (poly(rC) binding protein 4)
- PDCD1 (programmed cell death 1)
- PFKFB3 (6-phosphofructo-2-kinase/fructose-2,6-biphosphatase 3)
- SEMG1 (semenogelin 1)
- SRC (SRC proto-oncogene, non-receptor tyrosine kinase)
- STAT3 (signal transducer and activator of transcription 3)
- TBCE (tubulin folding cofactor E)
- TGFB1 (transforming growth factor beta 1)
- TIE1 (tyrosine kinase with immunoglobulin like and EGF like domains 1)
- XPO1 (exportin 1)
